ICD10:Q992
Homo sapiens, DISEASES (Jensen lab), knowledge channel; confidence from 1 to 5

Genes annotated directly (1):
- FMR1 (fragile X messenger ribonucleoprotein 1): confidence 5, MedlinePlus
